# GO0016592 mediator complex

Organism: Mus musculus
Source: miEAA, miRWalk GO mature

microRNAs (13):
- mmu-miR-340-5p
- mmu-miR-208a-3p
- mmu-miR-124-3p
- mmu-miR-24-3p
- mmu-miR-26a-5p
- mmu-let-7b-5p
- mmu-miR-146a-5p
- mmu-miR-149-5p
- mmu-miR-17-5p
- mmu-miR-15a-5p
- mmu-miR-30e-5p
- mmu-miR-181a-5p
- mmu-miR-297a-5p
